Relations of Homo sapiens CH25H in curated interaction databases, through Pathway Commons

CH25H interacts with CCR4 (IntAct/BioGRID) [PMID 28298427]; E2F1 (BIND) [PMID 12808131]; GPR35 (IntAct/BioGRID) [PMID 28298427]; KRTAP12-4 (IntAct/BioGRID) [PMID 32296183]; MAX (BIND) [PMID 12808131]; MYC (BIND) [PMID 12808131]; ONECUT1 (BIND) [PMID 14988562]; OTX1 (IntAct/BioGRID) [PMID 32296183].